regulation of isotype switching
Bos taurus, Gene Ontology annotations

Any process that modulates the frequency, rate or extent of isotype switching.

Identifier: GO:0045191
Synonyms: regulation of class switch recombination; regulation of class switching; regulation of isotype switch recombination
Parent terms: is a regulation of DNA recombination; is a regulation of immunoglobulin production; is a regulation of immunoglobulin mediated immune response; is a regulation of B cell activation
Regulates: regulates isotype switching
Child terms with annotated genes: negative regulation of isotype switching (1); positive regulation of isotype switching (13); regulation of isotype switching to IgE isotypes (2); regulation of isotype switching to IgA isotypes (4); regulation of isotype switching to IgG isotypes (4)
Aspect: biological process
Evidence codes: IEA electronic annotation

Genes annotated directly (1):
- SUPT6H (SPT6 homolog, histone chaperone and transcription elongation factor): involved in, IEA

Further genes annotated to more specific terms (15):
TGFB1 TP53BP1 KMT5C IL4 BCL6 KMT5B RIF1 MSH2 MAD2L2 HMCES PMS2 TNFSF13 SHLD1 SLC15A4 TFRC
